regulation of cell-substrate adhesion
Rattus norvegicus, Gene Ontology annotations

Any process that modulates the frequency, rate or extent of cell-substrate adhesion. Cell-substrate adhesion is the attachment of a cell to the underlying substrate via adhesion molecules.

Identifier: GO:0010810
Parent terms: is a regulation of cell adhesion
Regulates: regulates cell-substrate adhesion
Child terms with annotated genes: regulation of cell-matrix adhesion (147); positive regulation of cell-substrate adhesion (146); negative regulation of cell-substrate adhesion (73); regulation of substrate adhesion-dependent cell spreading (64); regulation of substrate-dependent cell migration, cell attachment to substrate (3)
Aspect: biological process
Evidence codes: IBA biological aspect of ancestor; IEA electronic annotation; ISO sequence orthology; ISS sequence or structural similarity

Genes annotated directly (5):
- Atxn3 (ataxin 3): acts upstream of or within, ISO | involved in, ISS
- Pkp2 (plakophilin 2): involved in, ISO
- Rac2 (Rac family small GTPase 2): involved in, IEA; ISO
- Spock3 (SPARC/osteonectin, cwcv and kazal like domains proteoglycan 3): involved in, IBA
- Thbs1 (thrombospondin 1): involved in, IEA

Shown not to apply (1):
Myadm

Further genes annotated to more specific terms (249):
Abl1, Acer2, Actg1, Actg1l1, Actn4, Acvrl1, Adam15, Agr2, Ajap1, Alox15, Angpt2, Ankrd28, Ap1ar, Apoa1, Apod, Arhgap6, Arl2, Arpc2, Bcar1, Bcl2, Bcl6, Braf, Bst1, C1qbp, Calr,
Camsap3, Capn2, Carmil1, Cask, Cass4, Ccdc80, Ccl21, Ccl25, Ccl28, Ccn1, Cd36, Cd36l1, Cd3e, Cdc42, Cdh13, Cdk6, Cdkn2a, Cfl1, Cib1, Clasp1, Clasp2, Col16a1, Col1a1, Col26a1, Col8a1,
Coro1c, Coro2b, Cripto, Crk, Crkl, Csf1, Cspg5, Cttn, Cul5, Dab2, Dag1, Dapk3, Dbn1, Ddr1, Dicer1, Disc1, Dlc1, Dmd, Dmp1, Dmtn, Dnm2, Dock1, Dock5, Dusp22, Dusp3,
Ecm2, Edil3, Efemp2, Efna5, Egfl6, Egflam, Emilin1, Emp2, Enpp2, Epb41l5, Epha1, Epha3, Fam107a, Fbln1, Fbln2, Fermt1, Fermt2, Flna, Fmn1, Fn1, Foxf1, Fut1, Fzd4, Fzd7, Gbp1,
Gcnt2, Gdpd2, Gfus, Gpm6b, Grem1, Gsk3a, Gsk3b, Hacd1, Has2, Hoxa7, Hpse, Hrg, Hrgl1, Hsd17b12, Ilk, Iqgap1, Iqsec1, Itga3, Itga5, Itga6, Itgb1, Itgb1bp1, Itgb3, Jag1, Jak2,
Jup, Kank1, Kdr, L1cam, Ldb1, Lgals1, Limch1, LOC134486712, Lrp1, Macf1, Map4k4, Mdk, Meltf, Men1, Mink1, Mir183, Mir192, Mir503, Mir503-2, Mir92a1, Mir92a2, Mmp12, Mmp14, Muc4, Myadm,
Myf5, Myh9, Myoc, Ndnf, Nedd9, Net1, Nexmif, Nf1, Nid1, Ninj1, Notch1, Npnt, Npy, Npy2r, Nrp1, Olfm4, Onecut1, Onecut2, Osbpl3, P4hb, Pcsk5, Pdgfb, Pdpn, Peak1, Phldb2,
Pik3cb, Pik3r1, Pkhd1, Plau, Plekha2, Plet1, Plg, Plpp3, Poldip2, Postn, Ppm1f, Prex1, Prkca, Prkce, Prkcz, Pten, Ptk2, Ptk2b, Ptn, Ptpn1, Ptpn11, Ptpra, Ptprj, Ptprz1, Pxn,
Rab40c, Rac1, Rac3, Rasa1, Rcc2, Rell2, Rhoa, Rhod, Rin2, Rnf7, Rock1, Rras, Rreb1, S100a10, Sdc4, Sema3e, Serpine1, Skap1, Slk, Smad3, Smoc1, Smoc2, Spock1, Spock2, Spp1,
Spry4, Src, St6gal1, Stk4, Tacstd2, Tek, Tesk1, Thy1, Trem1, Triobp, Tsc1, Unc13d, Utrn, Vapa, Vcl, Vegfa, Vegfc, Vit, Vtn, Vwc2, Washc2c, Wdpcp, Wnt1, Wnt4
